SK-LMS-1
Homo sapiens, Enrichr library DepMap CRISPR GeneDependency CellLines 2023

Set type: genes whose CRISPR knockout reduces the fitness of a cancer cell line
Resource: https://depmap.org/

Genes (211):
ADRM1, ALX3, AQP10, ARHGAP11A, ARID2, ASNS, BAP1, BARD1, BRCA1, BRD2, BTAF1, C17orf58, C18ORF21, C2CD4D, C2orf69, C3orf38, CAND1, CASC3, CDC42EP2, CDC42SE1, CDS2, CEP85, CHKA, CHTF8, CIAO2A,
CLCC1, CNIH4, CNN2, COG2, COG4, COG6, COG7, CRYGD, CSH2, CTDNEP1, CWC25, DCTN1, DLST, DNAJA1, DUXA, DYNC1LI1, DYNC1LI2, EEFSEC, EIF2AK4, EIPR1, ELMO2, ENO1, ESCO2, EXT1, FANCI,
FANCM, FBXO42, FGFR1, FKBP1A, FOSL1, FOXM1, FOXO3B, G6PD, GCN1, GCSH, GLMN, GLUL, GNAI2, GOLGA6B, GOLGA6D, GOLGA8N, GOLGA8R, GOT2, GPAT2, GPATCH1, GSDMA, GTF3C6, HAO2, HAPSTR1, HECTD1,
HID1, HJV, HNRNPA1, HNRNPF, INHBE, INTS14, ITGAV, JTB, JUN, KATNB1, KCTD10, KDM8, KEAP1, KIF15, KLF16, KRABD5, KRAS, KRT33A, KRTAP4-3, LCE1B, LCE3A, LEMD2, LENG1, LENG8, LIAS,
LIG1, LLPH, LMNA, LRRC37A2, LRRC37B, LUC7L2, METTL1, MT2A, MZT2A, NAA35, NASP, NDE1, NFYA, NISCH, NPEPPS, NSMCE1, NSMCE2, NSRP1, NUDT17, NUP35, NUP58, NUTM2A, OR1E2, OR4K1, ORC3,
OTUD5, PC, PDCD5, PDCL, PDCL3, PDZK1, PEX11B, PFDN4, PI4KB, PLEKHM1, POGZ, POLR3D, PPP6R3, PRCC, PRKAR2A, PRPF39, PRRC2A, PRUNE1, PSMD10, PSMD9, PSTK, PTAR1, PTBP1, PTK2, RAB6A,
RBM10, RGP1, RGPD4, RPP25L, RSPH9, RTRAF, SAP130, SCNM1, SDHAF2, SEPHS2, SEPSECS, SEPTIN2, SHLD2, SLC13A2, SLC35B2, SLC38A2, SLF2, SNRNP48, SOWAHC, SPAG5, SPCS1, SPECC1L, SPTSSA, SRRM2, SRSF9,
SSBP3, SSX5, TACC3, THOC6, TIMM8A, TIPRL, TLN1, TPRKB, TRAPPC13, TSC22D2, TSPYL5, TUBB4B, TXNDC17, TXNRD1, UBA5, UBE2S, UBE2V1, UBR5, UFL1, UFM1, UNC50, UTP14A, VCL, VCPIP1, VEZT,
VPS36, VPS52, VPS53, VPS54, YIPF3, ZFC3H1, ZFP36L1, ZNF273, ZNF468, ZNRD2, ZRANB2
